Organism: Homo sapiens
Source: miEAA, GO Annotations indirect mature

microRNAs (426):
hsa-miR-302d-5p, hsa-miR-301b-5p, hsa-miR-6884-5p, hsa-miR-320b, hsa-miR-4772-3p, hsa-miR-6809-5p, hsa-miR-372-5p, hsa-miR-105-5p, hsa-miR-3658, hsa-miR-1307-3p, hsa-miR-4433a-3p, hsa-let-7b-5p, hsa-miR-5090, hsa-miR-548f-3p, hsa-miR-5047, hsa-miR-3677-5p, hsa-miR-412-3p, hsa-miR-1-3p, hsa-miR-4768-3p, hsa-miR-153-3p, hsa-miR-501-5p, hsa-miR-642a-3p, hsa-miR-4659a-3p, hsa-miR-1236-3p, hsa-let-7g-3p,
hsa-miR-4704-3p, hsa-miR-218-5p, hsa-miR-301a-5p, hsa-miR-6766-5p, hsa-miR-212-5p, hsa-miR-6742-3p, hsa-miR-6727-5p, hsa-miR-548e-3p, hsa-miR-587, hsa-let-7i-5p, hsa-miR-4437, hsa-miR-4755-3p, hsa-miR-181b-2-3p, hsa-miR-1911-3p, hsa-miR-4324, hsa-miR-6870-3p, hsa-miR-6873-5p, hsa-miR-3680-3p, hsa-miR-1293, hsa-miR-4726-3p, hsa-miR-5701, hsa-miR-3529-3p, hsa-miR-1976, hsa-miR-6892-3p, hsa-miR-544b,
hsa-miR-4733-3p, hsa-miR-5089-5p, hsa-miR-324-3p, hsa-miR-6764-5p, hsa-miR-4518, hsa-miR-940, hsa-miR-3529-5p, hsa-miR-324-5p, hsa-miR-6756-5p, hsa-miR-106a-3p, hsa-miR-6818-3p, hsa-miR-557, hsa-miR-6821-3p, hsa-miR-7-5p, hsa-miR-1224-3p, hsa-miR-6747-3p, hsa-miR-34b-3p, hsa-miR-6847-5p, hsa-miR-4438, hsa-miR-6504-3p, hsa-miR-106b-5p, hsa-miR-6754-3p, hsa-miR-4731-5p, hsa-miR-550a-3-5p, hsa-miR-143-5p,
hsa-miR-18a-3p, hsa-miR-6807-5p, hsa-miR-3916, hsa-miR-374c-3p, hsa-miR-5193, hsa-miR-6759-3p, hsa-miR-4649-3p, hsa-miR-6791-3p, hsa-miR-26a-5p, hsa-miR-3154, hsa-miR-532-3p, hsa-miR-4485-5p, hsa-miR-6516-5p, hsa-miR-331-3p, hsa-miR-6778-3p, hsa-miR-5700, hsa-miR-4279, hsa-miR-6775-5p, hsa-miR-22-3p, hsa-miR-16-2-3p, hsa-miR-887-3p, hsa-miR-4757-5p, hsa-miR-548x-3p, hsa-miR-4645-5p, hsa-miR-6077,
hsa-miR-4778-5p, hsa-miR-373-5p, hsa-miR-6872-3p, hsa-miR-6812-3p, hsa-miR-520g-3p, hsa-miR-6829-3p, hsa-miR-372-3p, hsa-miR-4742-3p, hsa-miR-939-3p, hsa-miR-4509, hsa-miR-378a-5p, hsa-miR-7156-3p, hsa-miR-20b-5p, hsa-miR-129-5p, hsa-miR-6880-3p, hsa-miR-4738-3p, hsa-miR-4524b-3p, hsa-miR-338-3p, hsa-miR-519d-3p, hsa-miR-181b-5p, hsa-miR-6072, hsa-miR-4691-5p, hsa-miR-3167, hsa-miR-1343-3p, hsa-miR-4742-5p,
hsa-miR-942-5p, hsa-miR-107, hsa-miR-548aj-3p, hsa-miR-4727-3p, hsa-miR-4275, hsa-miR-4430, hsa-miR-4478, hsa-miR-150-5p, hsa-miR-6513-3p, hsa-miR-1324, hsa-miR-485-5p, hsa-miR-4483, hsa-miR-4699-3p, hsa-miR-4290, hsa-miR-6746-5p, hsa-miR-361-5p, hsa-miR-122-3p, hsa-miR-4778-3p, hsa-miR-101-5p, hsa-miR-6845-3p, hsa-miR-548ae-3p, hsa-miR-615-3p, hsa-miR-7151-3p, hsa-miR-143-3p, hsa-miR-548aq-3p,
hsa-miR-619-5p, hsa-miR-216a-5p, hsa-miR-125b-5p, hsa-miR-4698, hsa-miR-640, hsa-miR-4744, hsa-miR-3921, hsa-miR-520a-3p, hsa-miR-4660, hsa-miR-6798-5p, hsa-miR-4508, hsa-miR-335-3p, hsa-miR-32-3p, hsa-miR-3613-3p, hsa-miR-23a-5p, hsa-miR-3152-3p, hsa-miR-302a-3p, hsa-miR-186-5p, hsa-miR-21-5p, hsa-miR-124-3p, hsa-miR-760, hsa-miR-4768-5p, hsa-miR-186-3p, hsa-miR-3934-5p, hsa-miR-4436a,
hsa-miR-6500-3p, hsa-miR-5000-3p, hsa-miR-4304, hsa-miR-1266-5p, hsa-miR-328-3p, hsa-miR-5697, hsa-miR-6749-3p, hsa-miR-550a-5p, hsa-miR-6880-5p, hsa-miR-571, hsa-miR-548j-3p, hsa-miR-195-3p, hsa-miR-6771-5p, hsa-miR-146a-3p, hsa-miR-146b-5p, hsa-miR-34a-5p, hsa-miR-3174, hsa-miR-3655, hsa-miR-223-3p, hsa-miR-4797-5p, hsa-miR-9-5p, hsa-miR-3177-5p, hsa-let-7a-2-3p, hsa-miR-98-5p, hsa-miR-5091,
hsa-miR-1297, hsa-miR-1260a, hsa-miR-4284, hsa-miR-548u, hsa-miR-1301-3p, hsa-miR-1468-3p, hsa-miR-652-3p, hsa-miR-512-3p, hsa-miR-876-5p, hsa-miR-302c-3p, hsa-miR-6878-3p, hsa-miR-6885-3p, hsa-miR-27a-5p, hsa-miR-1206, hsa-miR-320a-3p, hsa-miR-1228-3p, hsa-miR-185-5p, hsa-miR-134-5p, hsa-miR-3176, hsa-miR-148a-3p, hsa-miR-1247-3p, hsa-miR-3671, hsa-miR-6744-3p, hsa-miR-378g, hsa-miR-1298-5p,
hsa-miR-877-3p, hsa-miR-2115-3p, hsa-miR-6831-5p, hsa-miR-520d-3p, hsa-miR-4653-5p, hsa-miR-4753-3p, hsa-miR-4530, hsa-miR-24-3p, hsa-miR-6769b-5p, hsa-miR-1200, hsa-miR-6837-3p, hsa-miR-4722-5p, hsa-miR-595, hsa-miR-3929, hsa-miR-3614-5p, hsa-miR-363-5p, hsa-miR-193a-3p, hsa-miR-154-5p, hsa-miR-548am-3p, hsa-miR-3190-5p, hsa-miR-662, hsa-miR-433-3p, hsa-miR-8485, hsa-miR-507, hsa-miR-5094,
hsa-miR-6790-3p, hsa-miR-3610, hsa-miR-3691-3p, hsa-miR-6890-3p, hsa-miR-25-5p, hsa-miR-219a-1-3p, hsa-miR-6857-3p, hsa-miR-4694-3p, hsa-miR-4476, hsa-miR-1915-3p, hsa-miR-200a-3p, hsa-miR-452-3p, hsa-miR-5698, hsa-miR-4439, hsa-miR-31-5p, hsa-miR-504-3p, hsa-miR-6515-3p, hsa-miR-6884-3p, hsa-miR-6745, hsa-miR-4312, hsa-miR-216b-5p, hsa-miR-3652, hsa-miR-3135b, hsa-miR-96-5p, hsa-miR-3664-5p,
hsa-miR-670-3p, hsa-miR-146a-5p, hsa-miR-520b-3p, hsa-miR-197-3p, hsa-miR-4674, hsa-miR-1179, hsa-miR-4257, hsa-miR-141-5p, hsa-miR-665, hsa-miR-3927-3p, hsa-miR-6855-3p, hsa-miR-1304-3p, hsa-miR-342-3p, hsa-miR-181d-5p, hsa-miR-4743-3p, hsa-miR-6881-3p, hsa-miR-548ar-3p, hsa-miR-6808-5p, hsa-miR-4798-5p, hsa-miR-379-5p, hsa-miR-6499-3p, hsa-miR-4740-3p, hsa-miR-526b-5p, hsa-miR-148b-3p, hsa-miR-3664-3p,
hsa-miR-30a-5p, hsa-miR-5695, hsa-miR-125a-3p, hsa-miR-6833-3p, hsa-miR-203b-3p, hsa-miR-4460, hsa-miR-30d-5p, hsa-miR-6891-3p, hsa-miR-4668-5p, hsa-miR-3191-5p, hsa-miR-1306-5p, hsa-miR-423-3p, hsa-miR-7161-5p, hsa-miR-6792-3p, hsa-miR-3922-3p, hsa-miR-19a-3p, hsa-miR-648, hsa-miR-630, hsa-miR-6840-3p, hsa-miR-6507-5p, hsa-miR-5003-3p, hsa-miR-3121-5p, hsa-miR-6809-3p, hsa-miR-20a-5p, hsa-miR-4513,
hsa-miR-302d-3p, hsa-miR-193b-3p, hsa-miR-371a-5p, hsa-miR-6748-5p, hsa-miR-142-3p, hsa-miR-4267, hsa-miR-6817-3p, hsa-miR-627-3p, hsa-let-7g-5p, hsa-miR-138-5p, hsa-miR-7154-5p, hsa-miR-302e, hsa-miR-520h, hsa-miR-6753-5p, hsa-miR-6740-3p, hsa-miR-1260b, hsa-miR-6728-3p, hsa-miR-6741-3p, hsa-miR-335-5p, hsa-miR-642b-3p, hsa-miR-6876-5p, hsa-miR-6783-3p, hsa-miR-4252, hsa-miR-498-5p, hsa-miR-4762-5p,
hsa-miR-4722-3p, hsa-miR-373-3p, hsa-miR-6893-5p, hsa-miR-4682, hsa-miR-660-3p, hsa-miR-92a-3p, hsa-miR-6769a-5p, hsa-miR-616-5p, hsa-miR-4673, hsa-miR-6506-5p, hsa-miR-9-3p, hsa-miR-6516-3p, hsa-let-7e-5p, hsa-miR-6873-3p, hsa-miR-6868-3p, hsa-miR-1281, hsa-miR-218-1-3p, hsa-miR-148a-5p, hsa-miR-3125, hsa-miR-4659b-3p, hsa-miR-4435, hsa-miR-450b-5p, hsa-miR-5739, hsa-miR-26b-5p, hsa-miR-205-5p,
hsa-miR-891b, hsa-miR-19b-3p, hsa-miR-520e-3p, hsa-miR-4465, hsa-miR-4433b-3p, hsa-miR-562, hsa-miR-4793-5p, hsa-miR-548g-3p, hsa-miR-191-3p, hsa-miR-6852-5p, hsa-miR-100-5p, hsa-miR-1183, hsa-miR-548av-3p, hsa-miR-302b-3p, hsa-miR-548az-3p, hsa-miR-3136-5p, hsa-miR-1913, hsa-miR-4638-5p, hsa-miR-302b-5p, hsa-miR-122-5p, hsa-miR-548ah-3p, hsa-miR-6859-5p, hsa-miR-16-5p, hsa-miR-5589-5p, hsa-miR-1271-3p,
hsa-miR-1827, hsa-miR-1248, hsa-miR-93-5p, hsa-miR-526b-3p, hsa-miR-6727-3p, hsa-miR-371b-5p, hsa-miR-17-5p, hsa-miR-214-3p, hsa-miR-4707-3p, hsa-miR-106a-5p, hsa-miR-520c-3p, hsa-miR-1237-3p, hsa-miR-5693, hsa-miR-3118, hsa-miR-130b-5p, hsa-miR-744-5p, hsa-miR-7160-5p, hsa-miR-7110-3p, hsa-miR-505-3p, hsa-miR-548a-3p, hsa-miR-5196-3p, hsa-miR-8084, hsa-miR-6853-3p, hsa-miR-764, hsa-miR-7158-3p,
hsa-miR-4424

microRNA set: lipopolysaccharide binding (GO:0001530)
